Organism: Mus musculus
Source: ChIP-Atlas target genes
Method: ChIP-seq peaks within 1 kb of the transcription start site, averaged over public experiments; at most 1,000 genes are listed

Genes ranked by mean peak score (1000):
Mlst8 Phrf1 Tex14 Cul2 Flcn Tmem260 Ptdss1 Mterf3 Sirt7 Pdcl Rpn2 Mroh8 Fbxo33 Abhd16a Uba5 Acad11 Tst Mpst Selenow Cmtr1 Rad51c Cdca7l Slbp Trdmt1 Pip5k1c
Ado Ice2 Polr2a Zfp869 Slc9a1 Nphp4 Kcnab2 Tspan4 Polr2l Zgrf1 Larp7 Cdiptos Cdipt Srek1ip1 Cwc27 Myl12a Zfp661 Mrps5 Sppl2a Mtg1 Fam53c Eapp Med24 Itgb3bp Efcab7
Chmp3 Mrpl48 Def8 Ybey Mcm3ap Ppil2 Bptf Mblac1 Tbck Aimp1 Hjurp A730008H23Rik Zranb2 Nmt1 Ythdc1 Zfp691 Gabpb2 Atf4 Cltc Akap8l Srp19 Gpr108 Ap4e1 Mmadhc Smap2
Amn1 Polr1g Srp9 Eif3h Lrpprc Tmem242 Ttk Plekha1 Atp6v1e1 Slc35e2 Spcs3 Ubxn7 Nfu1 Cdadc1 Ndst2 Mcm9 Polr3gl Ctso Yju2 Commd6 Ndc1 Aaas Specc1l Ctnnbl1 Terf1
Pex3 Adat2 Rab6a C1d Pex7 Derl1 Stard3 Wdr36 Iba57 Ndufs4 Rrp1 Atrnl1 Nars2 Gfpt1 Dhcr7 Paxip1 Lypla1 Rab1b Ccdc97 Galnt10 Cfap418 Cops3 Ark2n Slc29a3 Atf7
Fis1 Gtf2b Letmd1 Wdr37 Alkbh3 Dync1li2 Usp5 Cdca3 Hspa5 Pcmtd2 H3f3b Aldh4a1 Snapc5 Actr5 Rnf149 Mtf1 Ndufb3 Hycc2 Hlcs Peli1 Cstf1 Churc1 Aurka Cog6 Zpbp
Prdm10 Tbcb Polr2i Dnajb12 Cspp1 Cops5 Ckap5 Supt7l Slc4a1ap Zfp523 Tmco6 Slc35b3 Vta1 Cdk8 Exoc4 Ndufs5 Map7d1 Polk Cert1 Taok2 Hdac2 Ndufb1 Cpsf2 Sub1 Cse1l
Cox14 Tigd2 Dedd2 Auh Zscan26 Selenot Zfp866 Atg12 Ap3s1 Zfp433 Gm32687 Ccdc174 Tmbim6 Zbtb34 Ufl1 Mrto4 Emc1 Wdr76 Mfap1a Ift70a1 Atp6v0c Xpa Psmd12 Kptn Mrpl11
Myl4 Cdc27 Rpl18a Clk1 Smn1 Naa80 Hyal3 Nudcd3 Dars1 Nr1h2 Nucks1 Mrps31 Sec22b Ube2b Akap13 Fitm2 Fancd2 Emc3 Timm22 AW549877 Tmem14a Dnajb9 Ptpn4 Klhl18 Kif9
Hnrnpm Supv3l1 Vps51 Ogfr Mccc1 Mrps7 Gga3 Cnpy3 Fam227a Cby1 Tbce Nsun6 Ddx59 R3hcc1l Frmd6 Hibch Rplp0 Pxn Nudt15 Tsn Jagn1 Tmod3 Ociad1 Dap3 Cirbp
Copz1 Mtf2 Nudc Ipo13 Prrg2 Nudt13 Nosip Mtbp Mrpl13 Ermp1 Zfp963 Eri1 Cln3 Mrpl42 Ppm1l Kbtbd2 Mterf1a Serinc1 Msrb2 Rbm22 Ebag9 Srek1 Klhl24 1110038F14Rik Tm9sf1
Sar1b Zfp706 Pigyl Rhot1 Zmym1 Ube2d3 Nvl BC031181 Tyw5 Maip1 Hdhd2 Otulin Cdyl2 Shc1 Cks1b Mocs3 Dpm1 Stxbp3 Acp2 Rgs2 Kif13b Fbxw5 C8g Trmt10c Rps27rt
Rab13 Kat7 Psmd3 Yju2b Mpzl3 Pih1d2 Nkapd1 Cnot4 Vps13d Fbxo7 Rnf6 Psma1 Kidins220 Mtrf1 Chmp5 Bag1 Dph6 Srrm2 Calm1 Zbtb41 Rufy2 Snw1 Osbpl9 Epc1 Slc18a1
Rab18 Commd7 Atp6v1b2 Trim41 Mfap1b Fam162a Mix23 Efcab14 Dhx36 Paip2 Ncoa4 Ndufc2 Itm2b Dusp2 Sugct Mplkip Phf20l1 Snapc1 Zfp944 Zfp758 Rbm48 Pex1 Tsfm Bloc1s1 Tmem222
Mapre1 Insr Sgf29 Uros Bccip Nck1 Dennd6b Ssh2 Nubp1 Mfn2 Pdcd6ip Cwc22 Stam Tnrc6b Arln Tut7 Dennd1b Spred1 Pkd2l2 N4bp2l2 Oma1 Mrfap1 Gatad2a Cul5 Pggt1b
Frg1 Gtf3c3 Taf15 BC048403 Cabyr Polr3f Dzank1 Dusp22 Appbp2 Haus1 Exosc3 Atp5f1a Acly Ep400 4930453N24Rik 2310057M21Rik Cdk7 Hddc2 Snrnp70 Palb2 Dctn5 Mrpl27 Eme1 Psmd9 Pdrg1
Brat1 Phf14 Dclre1c Pcnt Acot7 Cpped1 Hmbs Yeats2 Sri 4921524J17Rik Engase Zfp219 Psmg2 Cep76 Zbtb45 Rfwd3 Gpatch8 Gnb2 Gbe1 Clpx Prdm9 Nol7 Tap1 Psmb9 Zc3h18
Rprd1a Fanci Fam204a Ift56 Ap3s2 Zfp113 Hint3 Gas2 Fancf Eif2s2 Tmem170 Tomm5 Zcrb1 Pphln1 B3glct Aar2 Actr6 Zfp810 Sirt6 Mrpl44 Ankrd24 Myl12b Atp2c1 Plpp6 Golph3l
Spata6l Raly Shpk Ctns Ccdc71l Pik3r1 Med13 Vps41 Golga3 Mapkapk5 Mtres1 Wdr47 Uqcrc1 Dcaf11 Mtpn Ift38 1700037C18Rik Ndufa8 Morn5 Cdk5rap1 Dhx16 Parp11 Creb3l2 Ahcyl1 Sap130
Bcas3 Rgl1 Nsf Arpc5 Pigs Immt Epn1 Aars2 Snrk Cox6c Gtf2a2 Zfp729a Zfp81 Zfp346 Ndufs3 Kbtbd4 Klhl9 Washc4 Slc35e1 Coq8a Naa25 Wbp11 BC049715 Bms1 Ap1g1
Drg1 Snrnp27 Bbs10 Snupn Api5 Sbno2 Ube2j2 Swap70 Napg Swsap1 Mad2l1bp Rbm34 Pds5a Mtif3 Nedd1 Psmg4 Zfp606 Ddx23 Tor1a Lamtor5 Ltv1 Nmral1 Gpatch2l Eif4e2 Cnot8
Slu7 Fam98b Hint1 Slk Rufy1 Nrde2 Edc3 Wdr70 Dennd10 Tmem268 Gmfb Slc39a1 Nup205 Atxn7l3 Zfp809 Dnm1l Drc8 Zfp212 Mrpl21 Ighmbp2 Nelfa Gtf2e2 Vps52 Rps18 Erdr1x
Ddx46 Cox7a2 Rnf111 Rabif Nsun3 Arl5b Dennd6a Mterf1b Impa1 Cdc37 Lcmt2 Brpf1 Mapda Psmg3 Commd1 Zcchc7 Trp53bp2 Sin3b Ldb1 Atl2 Ss18l1 Ptcd2 Psma7 Mrps27 Bcl7b
Stat2 Echdc1 Sec24c Gapvd1 Oxa1l Otud7b Lancl2 Ankfy1 Ndufaf7 Cebpz Zfp384 Scfd1 Pih1d1 Aldh16a1 Vps25 Pan2 Fbxl14 Tmub2 Celf1 Tmem68 Tgs1 Foxk1 Gosr2 Acyp1 Zdhhc6
Vti1a Slc25a51 Ndel1 Zfp280b Vrk1 Brf2 Ndufb7 Phax Dync1i2 Aldh7a1 Mob4 Zfp180 Rabl3 Gtf2e1 Alkbh8 Rlf Odf2l Nsun4 Smad5 Med15 Vps33a Cd164 Fam227b Dtwd1 Zfp24
Tmem127 Ciao1 Banp Tada3 Hemk2 Arpc4 Cln8 Zfp943 Zfp942 Papolg Cetn3 Zbtb6 Ubxn8 Glo1 Pofut4 Ubox5 Fastkd5 Bzw1 Matr3 Atxn2 Cacybp Zfp87 Tia1 Snrpa Coxfa4
BC024978 Tpk1 Actr3 Ufc1 Actr8 Tssc4 Srsf5 Saal1 Zfp955a Nsmce4a Mrps33 Nmi Ccdc91 Arhgap19 Sike1 Grb2 Rnf187 Ndufs8 Cog2 Chmp6 Ppil3 Nif3l1 Mtch1 Naa16 Mrpl1
Tpp2 Txnl4a Naa12 Gtf2i Med4 Ssu72 Lgals8 Arpc3 Nsfl1c Ints14 Reps1 Acat2 Rft1 Mterf2 Macroh2a1 Xylt2 Wdr33 Slc36a1 Rab11b Glrx2 Crk Tbrg4 Msh3 Dhfr Idh3a
Fam110a Pik3r3 Lrrc59 Arrdc2 Fus Commd2 Uqcc6 Fam53a Eif4h Sec63 Rwdd2b Mnat1 Zkscan8 Mark2 Taok1 Pak2 Klhl20 Arl2 Borcs7 Tmem219 Top1 Klc1 Zzz3 Wdr82 Rab7
Ndufb8 Sf3a3 Acin1 1700123O20Rik Rps19 Pdcd4 Eif3e Ficd Pard6b Tpp1 Nudt14 Pccb Gmps Fkbp3 Wdr45b Sqstm1 Tbc1d5 Eif1 Ghitm Zdhhc5 Uqcrq Fntb Btbd9 Slc35b1 Polr2m
Mdm2 Psmg1 Galnt1 Ppp2ca Eif4enif1 Fam3c Pnisr Rnf14 Nus1 Ccdc117 Nelfcd Sec13 Farsa Btaf1 Cep152 Oaz1 Dohh Brip1 Prkacb 9430038I01Rik Zfp236 Rfx7 Nudt3 Bcdin3d Ost4
Lmbr1l Rnaset2b Srsf7 Noct Hmox2 Dym Upf1 Taf9 Rad17 Nmnat1 Lzic Ak6 Trrap Ube2i Cox17 Ambra1 Tprkb Nat8f1 Smdt1 Herpud2 Rap1a Opa1 Ccdc126 Tmem109 Dr1
Cr1l Ccdc138 Rcbtb1 Anapc5 Cox16 Zfp560 Ipp Cmtm6 Arcn1 Thoc1 Mtmr2 Marchf2 Cd320 Tamm41 Ppib Brk1 Dpp3 Kmt2d Rnf34 Mark3 Esco1 Chd1l Ttll4 Smu1 Rps6ka5
Sra1 Taf7 Ulk2 Ubn2 Map3k7 Ssbp2 Hexim2 Zfp446 Senp5 Nmd3 Trip13 Brd9 Tmem240 Cdc7 Ciz1 BC005537 Troap Rpp14 Htd2 G3bp2 Arrb1 Gtf3c6 Cherp Cul3 Smim30
Ssr3 Lyrm2 Ankrd11 Ranbp2 Atpaf1 Zfp260 Wipi2 Tnpo3 Tax1bp1 Gpatch1 Thap1 Frat1 Dcakd Zfp445 Dnaaf10 Smc2 Secisbp2l Pno1 Apc Casp6 Acbd6 Zbtb43 Jak1 Eefsec Dbnl
Med7 Rmp64 Irf1 Mrps35 Pcif1 Aurkaip1 Zfp598 D8Ertd738e Zfp397 Krr1 Drap1 AI837181 Zfp51 Ubxn4 Cfap20 Tbc1d22a Ppa2 Srebf1 Xtbd1 Snrnp200 1810024B03Rik Mtpap Zbtb21 Actr2 Ssrp1
Rrm1 Ddx56 Cat Slc72a1 Rabgap1 Prpf39 Chtop Fbxw4 Pet117 Kat14 Iws1 Utp18 Pcbp2 Mbtd1 Gtf3c4 Ddx31 Gar1 Rpl22l1 Ndufc1 Tbc1d2b Scnm1 Lysmd1 Isoc1 Fancl Eif3c
Atf2 Riok2 Pwwp3a H2-Q4 Lman2 Hnrnpc Atg7 Hdlbp Golga5 Dis3l2 Cant1 9130401M01Rik Nudt16 Lta4h Sco2 Spata17 Gpatch2 Mtrex Dhx29 Ankrd39 Zfyve16 Tmppe Dcp1b D2hgdh 2510002D24Rik
Tuba1a Scamp2 Psmd7 Gipc1 Bach1 Zfyve1 Smim15 Dpy30 Pfkm Nsmce3 Fan1 Als2 Timm13 Slc25a3 Il3ra Arl14ep Exd2 Dus4l Cog5 Rab12 Gtf2h2 Rfesd Mrpl39 Zfp955b Usp19
Tinf2 Rab5c Ascc1 Anapc16 Exosc10 Eed Edc4 Tango6 Eif3b Cradd Psmc6 Ndc80 Homer1 Srsf6 Fhip2b Ccnt1 Zfpl1 Cdca5 Vps37c Asnsd1 Asdurf Slx1b Cnot6 Bola2 Rps27a

Factor: Rag2 (recombination activating gene 2)
